Organism: Caenorhabditis elegans
Source: WormEnrichr library GO Molecular Function AutoRIF Predicted zscore
Set type: genes predicted for the term from their co-expression with genes already linked to it

Genes (200):
cel-1, csn-3, mus-101, sna-1, mcm-7, bath-2, tim-1, lmn-1, smc-5, fubl-4, F52B5.7, rgs-8.2, ceh-83, hrpk-2, lin-53, mbtr-1, ify-1, him-1, ztf-25, cec-3, mut-15, fan-1, kle-2, tftc-3, rif-1.1,
prcc-1, C44E4.5, cku-70, cdk-11.1, nfi-1, sdc-1, sftb-1, mcm-4, D2005.4, row-1, drh-3, prp-31, rpa-1, rpc-1, D2030.7, ncbp-1, C37A2.8, Y43H11AL.1, rcq-5, T16G12.6, lin-35, fbxa-206, F37B4.10, erh-1, sut-6,
T07F8.4, ent-6, npp-10, capg-1, M18.3, syf-3, ttc-5, eef-1G, cpsf-3, cdk-1, npp-5, cid-1, Y39B6A.43, srgp-1, adr-2, cids-2, hrpf-2, sir-2.1, rde-10, F09G2.8, B0205.9, ekl-6, madf-8, ruvb-1, pri-1,
cfp-1, pold-2, spd-5, zen-4, capg-2, npp-21, F01F1.11, tag-124, dscc-1, C28A5.1, ivph-3, set-22, use-1, dsh-2, apc-1, wapl-1, hsr-9, let-355, div-1, pafo-1, pcaf-1, ythc-2, rrf-1, citk-2, fbxa-210,
rgs-8.1, him-17, gid-1, npp-15, rpb-2, B0041.8, B0432.10, wdr-5.1, prps-1, snpc-1.1, ints-9, eef-1B.1, vkmt-1, aspm-1, Y34D9A.3, plk-1, mcm-5, Y45G5AM.7, spd-2, pcn-1, mcm-3, C03H5.3, H35B03.2, B0001.8, rpb-3,
set-1, gon-4, C01G6.3, him-10, gip-2, bmk-1, K04F10.7, ulp-2, spt-16, ctf-18, csn-1, rsa-1, Y110A7A.9, rad-50, tut-2, R05D3.8, clec-91, mtr-4, M18.6, syp-6, smn-1, orc-4, orc-5, ztf-18, parp-2,
fbxl-2, skp-1, dcr-1, snpc-4, scc-1, hcf-1, ndc-80, plrg-1, C34C12.2, rad-54.L2, cdc-5L, swsn-9, gcna-1, smu-1, lrr-1, nop-1, flh-1, swsn-6, T10E9.2, sna-2, hira-1, san-1, sas-5, snpc-3.4, K08F9.4,
brf-1, mcm-6, pir-1, isw-1, snrp-40.1, teg-4, fzy-1, tads-1, efl-1, lex-1, nrde-4, cep-1, set-21, slc-17.2, T04D3.5, emb-27, ints-7, rnr-1, uncp-18, set-24, pir-2, apc-2, eftu-2, ubq-1, eri-1

Gene set: DNA-directed DNA polymerase activity (GO:0003887)
